Transcription factor: Mxd4 (Max dimerization protein 4)
Species: Mus musculus
Database: DoRothEA, low-confidence levels D and E
Confidence scale: A (highest, curated) to E (lowest, predicted from motifs or co-expression)

Confidence E, positive mode of regulation (598):
1700003E16Rik, 2310033P09Rik, 2610028H24Rik, 4933405L10Rik, 6820408C15Rik, Aaas, Aagab, Abca2, Abca3, Abcc10, Abcd1, Abce1, Abcf1, Abhd1, Abhd14a, Abhd15, Abhd8, Abtb1, Acacb, Acap3, Acox2, Actr3, Adamts13, Adck5, Add1,
Adra2b, Agap3, Akt1s1, Alas1, Aldh16a1, Amdhd2, Ankrd13d, Anks1, Anks3, Ano8, Ap2a2, Arap1, Arf4, Arhgap33, Arhgap45, Arl8b, Arvcf, Asb13, Ascc3, Aspscr1, Atg13, Atg9a, Atoh8, Atosb, Atp5if1,
Atp7b, Avpr2, B020011L13Rik, B3galt4, B4gat1, Baiap2l2, Bloc1s1, Bmf, Brd3os, Brix1, Btbd2, Btbd6, Btg3, Bzw1, Bzw2, C030006K11Rik, C1qtnf6, C2cd2, Cabin1, Cabp1, Cacfd1, Castor1, Cbln3, Cbx7, Ccdc102a,
Ccdc159, Ccdc24, Ccdc92, Ccnd3, Cct2, Cct5, Cct6a, Cct8, Cd99l2, Cdan1, Cdipt, Cdkn1c, Cebpz, Cep89, Cfap410, Cfap44, Chadl, Chst12, Cirbp, Clasp1, Cldn9, Cmss1, Cnnm3, Cnpy3, Coq10a,
Coro1b, Cpne2, Crocc, Crtc1, Ctbp1, Ctdsp1, Ctdsp2, Ctdspl, Ctsf, Cul7, Cyb561a3, Cyb561d1, Cyhr1, D430019H16Rik, Dbnl, Dcaf13, Ddx10, Ddx21, Deaf1, Dennd6b, Dgcr6, Dgkz, Dipk1b, Dkc1, Dmpk,
Dnajb2, Dnajc25, Dnajc4, Dnttip2, Dok4, Dpm1, Dtx3, Dtymk, Dyrk1b, Echdc2, Edc3, Egln2, Ehmt2, Eif2s1, Eif3i, Eif3j1, Eif3j2, Eif3m, Eif4a3, Eif4a3l1, Eif4a3l2, Eif4e, Eln, Endov, Enkd1,
Eno1, Eno1b, Ephb6, Esf1, Etf1, Ets2, Ezh1, Fam111a, Fam117a, Fam229a, Fam234a, Fam53b, Fam78a, Farsb, Fastk, Fastkd2, Fbrsl1, Fbxl6, Fbxl8, Fbxl9, Fbxw5, Fcgrt, Frat1, Frat2, Fuz,
Fzd4, Gaa, Galns, Galt, Gars1, Gart, Gas2l1, Gas6, Gata2, Gfm1, Ghdc, Gigyf1, Gmps, Gng7, Gnl2, Gnl3, Gnptg, Gpaa1, Gpatch4, Gper1, Gpihbp1, Gpr137, Gpr153, Gps1, Gtpbp4,
Hat1, Hdac11, Hdac2, Hdac6, Hectd4, Hexd, Hic2, Hivep2, Hmg20b, Hnrnph2, Hnrnpr, Hprt1, Hsd17b1, Hspa5, Hspa9, Hvcn1, Idh3a, Iffo1, Igfals, Il17rc, Impdh1, Inf2, Ing4, Inpp5e, Inpp5k,
Inppl1, Ints1, Ip6k2, Iqsec1, Iqsec2, Irf4, Itgb5, Itpkb, Jade2, Jmjd8, Josd2, Kdm4b, Khdc1a, Khdc1b, Khdc1c, Klc4, Klf15, Klhdc3, Klhdc9, Klhl36, Lamb2, Lasp1, Ldb1, Ldha, Ldlrap1,
Lime1, Lmf1, Lmf2, Lrp3, Lrrc14, Lrrc27, Lrrc3, Lrrc45, Lrrc56, Lrrc75b, Lss, Madcam1, Maea, Maf1, Man1b1, Man2b2, Map3k11, Map3k3, Map3k6, Map4k2, Mapre1, Marchf2, Marchf8, Marchf9, Mast3,
Mavs, Maz, Mbd3, Mbd6, Mbtps1, Megf6, Megf8, Mfng, Mgat4b, Mib2, Miga2, Mims1, Mindy1, Mlycd, Mmp28, Mpst, Mri1, Ms4a4a, Mtif3, Mvb12b, Naa15, Naa60, Naf1, Nagpa, Nampt,
Natd1, Nckap5l, Neil1, Nelfb, Nfkb1, Nfkbil1, Nfrkb, Nherf2, Nhlrc4, Nicn1, Nifk, Nisch, Nme3, Nol10, Nolc1, Nop58, Nprl3, Nrbp2, Nrg2, Nt5m, Ntan1, Nucleolin, Nudcd1, Nudt16l1, Nufip1,
Numa1, Numbl, Nup98, Nyap1, Nynrin, Obsl1, Odc1, Ogfod1, Oprl1, Orai3, Osbpl5, Osbpl7, Osgepl1, Pa2g4, Pacs2, Paics, Pak1ip1, Papln, Patz1, Pcmtd2, Pcnt, Pctp, Pdia3, Pdk2, Pdlim2,
Pear1, Peg12, Pfdn2, Pgk1, Pgm2, Pgpep1, Phyhd1, Pick1, Piezo1, Pigq, Pik3ip1, Pin1, Pin1rt1, Pink1, Pinx1, Pip4k2b, Pkd1, Pkn1, Pla2g6, Plcg1, Pld3, Plekhg5, Plxna3, Plxnb2, Pno1,
Pnpla6, Pnpla7, Pomt1, Ppm1m, Ppme1, Ppox, Ppp1r16a, Ppp1r16b, Ppp1r26, Ppp2ca, Ppp2r5d, Ppt2, Pptc7, Prdm11, Prickle4, Prmt2, Proca1, Prps1, Prps1l3, Prr12, Prr14, Prrt1, Prrt3, Prx, Pth1r,
Ptma, Ptov1, Ptp4a1, Ptpn18, Ptprs, Pum3, Pygo2, Pyroxd2, Rab10, Rab11fip3, Rab21, Rab40b, Rabl6, Rac3, Rad23b, Ranbp10, Rapgef3, Rarg, Rasgrp2, Rbm4b, Recql4, Rere, Retreg3, Rfng, Rftn2,
Rgl2, Rgs11, Ripor1, Rnaseh2c, Rnf215, Rnpepl1, Rpf2, Rras, Rrp15, Rrs1, Rusc1, Rxra, S100pbp, Sac3d1, Sarm1, Saxo6, Scrib, Sdc4, Sema6c, Serbp1, Sesn1, Sesn3, Set, Sh2b1, Sh3bp5l,
Sh3glb2, Sharpin, Shkbp1, Sigirr, Sinhcaf, Six5, Slc16a1, Slc25a32, Slc25a42, Slc25a5, Slc27a1, Slc27a3, Slc35e2, Slc38a10, Slc4a3, Slc72a1, Slc7a1, Smarcd2, Snph, Snrnp35, Snrpd1, Sorbs3, Sox12, Sox13, Sphk2,
Spsb3, Srfbp1, Srp54a, Srp54b, Srp54c, Ssbp4, Stard3, Stk11, Stk11ip, Tab1, Tada3, Taf1c, Taf8, Tal1, Tango2, Taok2, Tarbp2, Tars1, Tas1r3, Tbc1d13, Tbc1d16, Tbc1d17, Tcea2, Tecpr1, Tepsin,
Tfdp2, Tgfb2, Thra, Tjap1, Tk2, Tle1, Tle2, Tln2, Tmem106c, Tmem129, Tmem143, Tmem175, Tmem184b, Tmem185a, Tmem204, Tmem219, Tmem240, Tmem44, Tmem86b, Tmem91, Tmem94, Tmub2, Tnfrsf25, Tnfsf12, Tnk2,
Tnrc18, Tns2, Tns3, Tom1l2, Tonsl, Tor2a, Tor4a, Tpcn1, Tprn, Traf3ip2, Trim41, Trp53i13, Tsc1, Tsc2, Tsc22d4, Tsr1, Tsr3, Txnrd2, Tysnd1, Ube2j2, Uck1, Ulk1, Ung, Unkl, Urgcp,
Usf2, Ushbp1, Utp14a, Utp14b, Utp4, Vdac1, Vps26b, Vps28, Vps51, Vps9d1, Vsig10, Wbp1, Wdr13, Wdr24, Wdr3, Wdr43, Wdr45, Wdr59, Wdr83, Wdtc1, Wfikkn1, Wipi2, Xkr8, Yars1, Yme1l1,
Ypel3, Ywhag, Ywhaz, Zbtb22, Zbtb46, Zc3h7b, Zdhhc18, Zdhhc8, Zer1, Zfp13, Zfp141, Zfp219, Zfp362, Zfp386, Zfp414, Zfp524, Zfp580, Zfp652, Zfp688, Zfp719, Zfp740, Zfyve19, Zfyve21
